Organism: Mus musculus
Source: MSigDB 2026.2.Mm, GO biological process

Members (22):
- Abcc8 (ATP-binding cassette, sub-family C member 8)
- Adcyap1 (adenylate cyclase activating polypeptide 1)
- Ascl2 (achaete-scute family bHLH transcription factor 2)
- Cdkn2b (cyclin dependent kinase inhibitor 2B)
- Cers2 (ceramide synthase 2)
- Cysltr2 (cysteinyl leukotriene receptor 2)
- Dicer1 (dicer 1, ribonuclease type III)
- Fas (Fas cell surface death receptor)
- Hes1 (hes family bHLH transcription factor 1)
- Idh2 (isocitrate dehydrogenase 2 (NADP+), mitochondrial)
- Mfn2 (mitofusin 2)
- Negr1 (neuronal growth regulator 1)
- Notch1 (notch 1)
- Ntm (neurotrimin)
- Opcml (opioid binding protein/cell adhesion molecule-like)
- Ptn (pleiotrophin)
- Rnf10 (ring finger protein 10)
- Ski (ski proto-oncogene)
- Sox10 (SRY (sex determining region Y)-box 10)
- Sox11 (SRY (sex determining region Y)-box 11)
- Tert (telomerase reverse transcriptase)
- Tspo (translocator protein)

Gene set: GOBP_NEGATIVE_REGULATION_OF_GLIAL_CELL_PROLIFERATION
negative regulation of glial cell proliferation
Exact source: GO:0060253
